# D-amino-acid oxidase activity

Organism: Sus scrofa
Source: Gene Ontology annotations
Aspect: molecular function
Evidence codes: EXP inferred from experiment; IBA biological aspect of ancestor; IDA direct assay; IEA electronic annotation

Catalysis of the reaction: a D-alpha-amino acid + H2O + O2 = a 2-oxocarboxylate + H2O2 + NH4+.

Genes annotated directly (2):
- DAO (D-amino acid oxidase): enables, EXP PMID:10876160; EXP PMID:15058991; EXP PMID:1673125; IDA PMID:16751595; 12 more
- DDO (D-aspartate oxidase): enables, IEA

Identifier: GO:0003884
Parent terms: is a primary methylamine oxidase activity
Child terms with annotated genes: D-aspartate oxidase activity (1); glycine oxidase activity (1); D-glutamate oxidase activity (1)
